regulation of nervous system process
Canis lupus familiaris, Gene Ontology annotations

Any process that modulates the frequency, rate or extent of a neurophysiological process, an organ system process carried out by any of the organs or tissues of the nervous system.

Identifier: GO:0031644
Synonyms: regulation of neurological process; regulation of neurological system process; regulation of neurophysiological process
Parent terms: is a regulation of system process
Regulates: regulates nervous system process
Child terms with annotated genes: negative regulation of nervous system process (6); positive regulation of nervous system process (9); regulation of sensory perception (9); regulation of transmission of nerve impulse (8); modulation of excitatory postsynaptic potential (13); modulation of inhibitory postsynaptic potential (1)
Aspect: biological process
Evidence codes: IEA electronic annotation; ISS sequence or structural similarity

Genes annotated directly (1):
- HTR2C (5-hydroxytryptamine receptor 2C): involved in, IEA; ISS

Further genes annotated to more specific terms (37):
- CHRNA7 (cholinergic receptor nicotinic alpha 7 subunit)
- CST7 (cystatin F)
- CDK18 (cyclin dependent kinase 18)
- NLGN1 (neuroligin 1)
- STX1B (syntaxin 1B)
- GPR171 (G protein-coupled receptor 171)
- CCL3 (chemokine (C-C motif) ligand 3)
- CUX2 (cut like homeobox 2)
- ADRB2 (adrenoceptor beta 2)
- MAPK8IP2 (mitogen-activated protein kinase 8 interacting protein 2)
- TNFRSF1B (TNF receptor superfamily member 1B)
- NLGN2 (neuroligin 2)
- GRP (gastrin releasing peptide)
- ADORA1 (adenosine A1 receptor)
- RNF10 (ring finger protein 10)
- TMEM98 (transmembrane protein 98)
- GLRA1 (glycine receptor alpha 1)
- PIRT (phosphoinositide interacting regulator of transient receptor potential channels)
- ACP3 (acid phosphatase 3)
- NALF1 (NALCN channel auxiliary factor 1)
- TMEM25 (transmembrane protein 25)
- GBA1 (glucosylceramidase beta 1)
- UNC80 (unc-80 homolog, NALCN channel complex subunit)
- NETO1 (neuropilin and tolloid like 1)
- TNFRSF21 (TNF receptor superfamily member 21)
- CARTPT (CART prepropeptide)
- ZFHX2 (zinc finger homeobox 2)
- SHANK3 (SH3 and multiple ankyrin repeat domains 3)
- NPY2R (neuropeptide Y receptor Y2)
- A0A8I3RXZ7
- ATPSCKMT (ATP synthase c subunit lysine N-methyltransferase)
- LRRK2 (leucine rich repeat kinase 2)
- GRM1 (glutamate metabotropic receptor 1)
- SHANK1 (SH3 and multiple ankyrin repeat domains 1)
- TMEM100 (transmembrane protein 100)
- HCRT (hypocretin neuropeptide precursor)
- CBLN1 (cerebellin 1 precursor)
